Compound: 4'-Chlorodiazepam
Species: Homo sapiens
Database: DSigDB
Evidence: PubChem bioassay activity

Targets (2):
- DRD2 (dopamine receptor D2)
- MCL1 (MCL1 apoptosis regulator, BCL2 family member)
